Organism: Mus musculus
Source: miEAA, miRWalk Pathways mature

microRNAs (7):
- mmu-miR-541-5p
- mmu-miR-30e-5p
- mmu-miR-15a-5p
- mmu-miR-297a-5p
- mmu-miR-340-5p
- mmu-miR-7b-5p
- mmu-miR-425-5p

microRNA set: mmu00970 Aminoacyl tRNA biosynthesis
